Gene set: type B pancreatic cell development (GO:0003323)
Species: Danio rerio
Database: FishEnrichr library GO Biological Process GeneRIF Predicted zscore
Set type: genes predicted for the term from their co-expression with genes already linked to it

Genes (52):
- bag3 (BAG cochaperone 3)
- bcl2a (BCL2 apoptosis regulator a)
- camk1da (calcium/calmodulin dependent protein kinase IDa)
- casr (calcium sensing receptor)
- crispld2 (cysteine rich secretory protein LCCL domain containing 2)
- dlx1a (distal-less homeobox 1a)
- egfra (epidermal growth factor receptor a (erythroblastic leukemia viral (v-erb-b) oncogene homolog, avian))
- egr1 (early growth response 1)
- egr2b (early growth response 2b)
- erbb3a (erb-b2 receptor tyrosine kinase 3a)
- fosab (Fos proto-oncogene, AP-1 transcription factor subunit b)
- fosl2 (FOS like 2, AP-1 transcription factor subunit)
- fxyd3 (FXYD domain containing ion transport regulator 3)
- gadd45ba (growth arrest and DNA damage inducible beta a)
- gal (galanin and GMAP prepropeptide)
- ghrl (ghrelin and obestatin prepropeptide)
- gna12a (G protein subunit alpha 12a)
- hapln1a (hyaluronan and proteoglycan link protein 1a)
- il4r.1 (interleukin 4 receptor, tandem duplicate 1)
- jdp2b (Jun dimerization protein 2b)
- lgr4 (leucine rich repeat containing G protein-coupled receptor 4)
- loxl3b (lysyl oxidase like 3b)
- mboat4 (membrane bound O-acyltransferase domain containing 4)
- mkxa (mohawk homeobox a)
- mmp11b (matrix metallopeptidase 11b)
- mmp14b (matrix metallopeptidase 14b (membrane-inserted))
- mnx1 (motor neuron and pancreas homeobox 1)
- ndel1b (nudE neurodevelopment protein 1-like 1b)
- nes (nestin)
- nkx6-2 (NK6 homeobox 2)
- ntn1a (netrin 1a)
- olig2 (oligodendrocyte lineage transcription factor 2)
- pax6b (paired box 6b)
- quob (quattro b)
- rgs4 (regulator of G protein signaling 4)
- serpine1 (serpin peptidase inhibitor, clade E (nexin, plasminogen activator inhibitor type 1), member 1)
- sigirr (single immunoglobulin and toll-interleukin 1 receptor (TIR) domain)
- slc18a2 (solute carrier family 18 member 2)
- slc20a1b (solute carrier family 20 member 1b)
- slit3 (slit homolog 3 (Drosophila))
- socs3a (suppressor of cytokine signaling 3a)
- sox10 (SRY-box transcription factor 10)
- sox9a (SRY-box transcription factor 9a)
- spry4 (sprouty homolog 4 (Drosophila))
- swap70b (switching B cell complex subunit SWAP70b)
- tgfb1a (transforming growth factor, beta 1a)
- tnr (tenascin R (restrictin, janusin))
- vax1 (ventral anterior homeobox 1)
- vegfaa (vascular endothelial growth factor Aa)
- wif1 (wnt inhibitory factor 1)
- wnt9a (wingless-type MMTV integration site family, member 9A)
- xbp1 (X-box binding protein 1)
